GO term: glycerophospholipid biosynthetic process
Species: Aspergillus nidulans FGSC A4
Database: Gene Ontology annotations
Description: The chemical reactions and pathways resulting in the formation of glycerophospholipids, any derivative of glycerophosphate that contains at least one O-acyl, O-alkyl, or O-alkenyl group attached to the glycerol residue.
Identifier: GO:0046474
Synonyms: glycerophospholipid anabolism; glycerophospholipid biosynthesis; glycerophospholipid formation; glycerophospholipid synthesis; phosphoglyceride biosynthesis; phosphoglyceride biosynthetic process
Parent terms: is a glycerophospholipid metabolic process; is a phospholipid biosynthetic process; is a glycerolipid biosynthetic process
Child terms with annotated genes: GPI anchor biosynthetic process (28); phosphatidylethanolamine biosynthetic process (9); phosphatidic acid biosynthetic process (11); phosphatidylglycerol biosynthetic process (5); phosphatidylcholine biosynthetic process (8); phosphatidylserine biosynthetic process (1); phosphatidylinositol biosynthetic process (2); CDP-diacylglycerol biosynthetic process (2); phosphatidylinositol phosphate biosynthetic process (11)
Aspect: biological process
Evidence codes: IBA biological aspect of ancestor; IEA electronic annotation

Genes annotated directly (4):
- ANIA_04549 (putative HAD superfamily hydrolase): involved in, IBA
- ANIA_03085 (phosphatidyl synthase): involved in, IBA
- ANIA_05564 (phosphatidyl synthase): involved in, IBA
- ANIA_06530 (lysophospholipid acyltransferase): involved in, IBA; IEA

Genes annotated directly: involved in, IEA (4):
- ANIA_04947 (dolichyl-phosphate beta-D-mannosyltransferase)
- ANIA_07989 (putative phosphatidylserine decarboxylase)
- PSD2
- ANIA_00910 (phosphatidylserine decarboxylase 1)

Further genes annotated to more specific terms (69):
ANIA_10699 ANIA_00636 ANIA_04235 ANIA_02720 ANIA_05414 cds1 mcd4 ANIA_01263 ANIA_10875 ANIA_00716 ANIA_06880 ANIA_08288 ANIA_10190 ANIA_04046 gpi10 las21 ANIA_02766 ANIA_00367 stt4 ANIA_00049 ANIA_10156 ANIA_02940 ANIA_10701 ANIA_01796 pldA
choA ANIA_00913 ANIA_04303 gwt1 ANIA_04778 ANIA_11161 ANIA_07650 ANIA_03177 pbn1 ANIA_07233 ANIA_10682 ANIA_00906 ANIA_06589 ANIA_00315 ANIA_01357 PIG-S ANIA_02096 ANIA_03826 ANIA_04495 ANIA_10157 ANIA_06139 ANIA_07314 ANIA_00929 ANIA_06890 ANIA_05011
pigc ANIA_06367 ANIA_02261 ANIA_05379 ANIA_08070 ANIA_10791 choC ANIA_02008 ANIA_06128 ANIA_05868 ANIA_00156 ANIA_06580 ANIA_02586 ANIA_00871 smp3 ANIA_10611 ANIA_04709 gpi14 ANIA_03276
